glutamate binding
Rattus norvegicus, Gene Ontology annotations

Binding to glutamate, the anion of 2-aminopentanedioic acid.

Identifier: GO:0016595
Synonyms: glutamic acid binding
Parent terms: is a amino acid binding; is a carboxylic acid binding
Aspect: molecular function
Evidence codes: IDA direct assay; IEA electronic annotation; IMP mutant phenotype; IPI physical interaction; ISO sequence orthology; ISS sequence or structural similarity; NAS non-traceable author statement

Genes annotated directly (14):
- Grin2a (glutamate ionotropic receptor NMDA type subunit 2A): enables, IDA PMID:22098737; IMP PMID:9425000; IEA
- Slc1a1 (solute carrier family 1 member 1): enables, IDA PMID:16128593
- Grm7 (glutamate metabotropic receptor 7): enables, IDA PMID:11825890; IDA PMID:12692128; IDA PMID:17620729; ISO
- Gclc (glutamate-cysteine ligase, catalytic subunit): enables, ISS; IEA; ISO
- Grin1 (glutamate ionotropic receptor NMDA type subunit 1): enables, IDA PMID:8011339; ISO
- Gad2 (glutamate decarboxylase 2): enables, IDA PMID:10812196
- Gad1 (glutamate decarboxylase 1): enables, IDA PMID:10812196
- Cep104 (centrosomal protein 104): enables, IMP PMID:7488117
- Grik1 (glutamate ionotropic receptor kainate type subunit 1): enables, IDA PMID:12533604; IDA PMID:16540562
- Grin2d (glutamate ionotropic receptor NMDA type subunit 2D): enables, IMP PMID:15107472; IEA
- Cps1 (carbamoyl-phosphate synthase 1): enables, IPI with PubChem_Compound:185 PMID:8663466
- Grin2c (glutamate ionotropic receptor NMDA type subunit 2C): enables, IDA PMID:36959261; IEA
- Grin2b (glutamate ionotropic receptor NMDA type subunit 2B): enables, IDA PMID:24876489
- Slc1a3 (solute carrier family 1 member 3): enables, ISO

Complexes and other annotated entities (17):
- GluK1-GluK2 glutamate ionotropic kainate-type receptor complex: enables, NAS PMID:34706237
- GluK2 glutamate ionotropic kainate-type receptor complex: enables, IDA PMID:27580033
- NMDA receptor complex, GluN1-GluN2D: enables, IPI PMID:19793963
- GluK3-GluK5 glutamate ionotropic kainate-type receptor complex: enables, NAS PMID:34706237
- GluK1-GluK2-GluK3-GluK5 glutamate ionotropic kainate-type receptor complex: enables, NAS PMID:34706237
- NMDA receptor complex, GluN1-GluN2B: enables, IPI PMID:19793963
- GluK2-GluK5 glutamate ionotropic kainate-type receptor complex: enables, NAS PMID:34706237
- NMDA receptor complex, GluN1-GluN2A-GluN2B: enables, ISS
- GluK3 glutamate ionotropic kainate-type receptor complex: enables, IDA PMID:23141068
- GluK1-GluK5 glutamate ionotropic kainate-type receptor complex: enables, NAS PMID:34706237
- NMDA receptor complex, GluN1-GluN2A: enables, IPI PMID:19793963
- GluK1-GluK3 glutamate ionotropic kainate-type receptor complex: enables, NAS PMID:34706237
- GluA1-GluA2 AMPA receptor complex: enables, IDA PMID:36966141
- NMDA receptor complex, GluN1-GluN2C: enables, IPI PMID:19793963
- GluK1-GluK2-GluK5 glutamate ionotropic kainate-type receptor complex: enables, NAS PMID:34706237
- GluK1-GluK3-GluK5 glutamate ionotropic kainate-type receptor complex: enables, NAS PMID:34706237
- GluK2-GluK3 glutamate ionotropic kainate-type receptor complex: enables, NAS PMID:34706237
